# NR4A1 human tf ARCHS4 coexpression

Organism: Homo sapiens
Source: Enrichr library ARCHS4 TFs Coexp
Set type: genes whose expression correlates most with the named gene across public RNA-seq samples
Resource: http://amp.pharm.mssm.edu/archs4

Genes (299):
ADAMTS7P3 HEYL EGR3 TAMALIN PPP1R13B SLC12A7 PPP1R12B ZFP36 COL16A1 RP11-1212A22.1 RAI1 SFTPC RP11-958N24.1 ZC3H12A CEBPD FCN3 FAAH TMEM63A CYP4F30P RALGAPA2 MLLT6 CX3CL1 RAMP3 CHD3 C1orf116
DLC1 MAP3K6 ENTREP1 NKX3-1 PLXNB2 EGR4 NPNT CSNK1D LAMP3 PRELP TOB2 FMO2 HOXC8 NFKBIZ MYADM MROH1 NPIPA1 DNAJA4 RTEL1-TNFRSF6B MLXIP ELF3 CREB3L1 ZSWIM8 EGR1 SYNPO2
ARHGEF34P SORBS1 LENG8 SEMG1 ERGIC1 CICP14 KLK3 ABCA3 RHBDF1 IGFBP7 SHANK3 NPIPB3 COL4A4 TAF1C POTEI TPCN1 SLC25A29 RERE H6PD SREBF1 PHF12 APOLD1 SRRM2 PCSK7 MYH11
KLF9 ATP11A ANKH PHLDB1 ZFP36L1 CPLX3 MYO15B CSPG4P10 VPS13D SETD1B SNX1 POTEH LTBP3 RGCC PKD1P1 SOCS3 SLC34A2 IQCN NPDC1 SFTPA1 ALS2CL HSPA1B MYO5C ANO7 SNED1
CH507-42P11.8 ATN1 BHLHE40 KMT2D FBRSL1 PDGFB SNRNP70 SYNM CSRNP1 SLC45A3 ADGRF5 COL4A3 LDLR INPPL1 JUND BTG2 HBEGF LPP SIK1 IDUA MCL1 PRX SIK2 NPIPB5 RP11-486B10.4
TNXB CLIC5 SRF GRHL2 ACP3 EMP2 HSPA12B PNPLA7 SLC25A25 KDM6B ZBTB42 LYVE1 CASZ1 SFTPB CNOT12 EMP1 TNS1 TGM4 OR51E2 SIDT2 EPAS1 SLC12A4 LLGL2 SRCAP ENOSF1
RP11-810K23.7 DNAJB1 HECTD4 TBX3 ITPKC MBD6 RHOB CBX4 AQP1 USP43 TOM1L2 TCIM TRPV6 A2M MEF2D RRBP1 PLXNB1 CGNL1 SGSM2 SLCO2A1 WNK2 TMPRSS2 PER1 C11orf96 EME2
FOSL2 ECHDC2 ADARB1 NR4A2 TGM7 KLK4 PLXNA3 PLEKHH1 PLA2G4F SFTPA2 ELK4 FOS MRPL42P4 LRRC32 BICDL2 ARHGEF17 BCAM CACNA1C NHERF2 HSPA1A USP36 ZBTB16 ADAMTS1 KLF4 LMAN1L
ZBTB4 NCOR2 HSF4 ARHGAP8 ULK1 RBMS2 RAPGEF3 CPNE4 ESRP2 EGR2 POTEG LA16C-3G11.7 TRIM56 TMEM100 MINK1 NUMA1 CLDN18 PIM3 SMTN LTBP4 SEC16A TNS2 SFTA2 THBD MGRN1
PKD1P5 MLPH OTUD1 TRPM4 TNRC18 ETS2 WASH5P PLEKHM1P1 JUNB PIEZO1 EHBP1L1 MAFK MNT VEGFA AKAP13 PDZD2 SLC22A5 SMAD7 ATF3 IER5 STEAP4 ARFGEF3 OR51C1 NFIC CEP170B
KLK2 GADD45B SYT7 PTPRB PILRB THSD4 SIPA1L3 BAG3 CASKIN2 ZNF331 PLCG1 NEDD9 LMOD1 SEMG2 MAPK8IP3 ALDH2 ABCC9 NR4A3 VEGFD SPDEF KLF6 MAN2C1 ADCY4 TACC2 NOTCH4
SGK1 CRISPLD2 IRS2 VWA1 NAPSA RREB1 TRIB1 MUC6 CSRP1 AGER ARHGEF38 CCN1 JUN HID1 ADCY6 TSC2 RP11-5A19.5 ATP2C2 ADAMTSL4 POTEM ITGA8 SFTPD ITPRIP KANK2
